FLAVOXATE
Homo sapiens, Probes & Drugs

Targets (22):
- ACHE (acetylcholinesterase (Yt blood group)): biochemical pActivity 4.75
- ADORA3 (adenosine A3 receptor): biochemical pActivity 5.28
- ADRA1A (adrenoceptor alpha 1A): cellular pActivity 5.2
- ADRA2A (adrenoceptor alpha 2A): biochemical pActivity 4.86
- CHRM1 (cholinergic receptor muscarinic 1): antagonist; cellular pActivity 5.02
- CHRM2 (cholinergic receptor muscarinic 2): antagonist; biochemical pActivity 5.47
- CHRM5 (cholinergic receptor muscarinic 5): antagonist
- CYP1A2 (cytochrome P450 family 1 subfamily A member 2): biochemical pActivity 5.2
- CYP2D6 (cytochrome P450 family 2 subfamily D member 6 (gene/pseudogene)): biochemical pActivity 5.1
- CYP3A4 (cytochrome P450 family 3 subfamily A member 4): biochemical pActivity 5.0
- DRD3 (dopamine receptor D3): biochemical pActivity 6.05
- HRH3 (histamine receptor H3): biochemical pActivity 4.61
- HTR1A (5-hydroxytryptamine receptor 1A): biochemical pActivity 5.51
- KCNH2 (potassium voltage-gated channel subfamily H member 2): biochemical pActivity 5.42; cellular pActivity 4.66
- KDM4E (lysine demethylase 4E): biochemical pActivity 4.8
- LMNA (lamin A/C): biochemical pActivity 5.9
- OPRM1 (opioid receptor mu 1): biochemical pActivity 5.52
- PDE4A (phosphodiesterase 4A): biochemical pActivity 5.21
- PDE4B (phosphodiesterase 4B): inhibitor; drug target
- PDE4C (phosphodiesterase 4C): inhibitor; drug target
- PDE4D (phosphodiesterase 4D): inhibitor; drug target
- SLC6A2 (solute carrier family 6 member 2): biochemical pActivity 4.95
